Phenotype: abolished response to mitotic G2/M transition checkpoint signaling
Species: Schizosaccharomyces pombe
Database: PomBase single-locus phenotype annotations
Description: A cellular process phenotype in which a cell cycle arrest that normally occurs in response to mitotic G2/M transition cell cycle checkpoint signaling does not occur. Abolished arrest may result from a problem with detection of conditions that normally trigger a checkpoint, transduction of the checkpoint signal, or the response to the checkpoint signal.
Identifier: FYPO:0002519
Synonyms: cell cycle arrest resulting from mitotic G2/M transition checkpoint activation abolished
Parent terms: is a abolished response to mitotic cell cycle checkpoint signaling
Child terms with annotated genes: abolished response to mitotic G2/M transition DNA damage checkpoint signaling (1)

Genes whose perturbation gives this phenotype (3):
- cdc18 (MCM loader): cdc18-C(150-577),G204A,K205A (amino_acid_deletion_and_mutation, Overexpression, microscopy) PMID:9739083
- rad3 (ATR checkpoint kinase Rad3): rad3-136 (unknown, Not assayed or wild type, cell growth assay) PMID:1398093
- rae1 (nucleoporin Rae1): rae1-1 (amino_acid_mutation, Not assayed or wild type, microscopy) PMID:9301023

Further genes annotated to more specific terms (1):
rad26
